# Reduced hematocrit

Organism: Homo sapiens
Source: Human Phenotype Ontology gene annotations

A reduction below the normal ratio of the volume of red blood cells to the total volume of blood.

Genes with this phenotype in their diseases (2):
- HSCB (HscB mitochondrial iron-sulfur cluster cochaperone): anemia, sideroblastic, 5 (OMIM:619523, 1/1)
- KLF1 (KLF transcription factor 1): anemia, congenital dyserythropoietic, type IVa (OMIM:613673, 1/1)

Identifier: HP:0031851
Synonyms: Low hematocrit; Reduced Hct
Parent terms: is a Abnormal hematocrit
